Disease: camptodactyly-arthropathy-coxa vara-pericarditis syndrome
Species: Xenopus tropicalis
Database: Alliance of Genome Resources disease annotations
Description: A syndrome that is characterized by congenital or early-onset camptodactyly, noninflammatory arthropathy with synovial hyperplasia and in some patients progressive coxa vara deformity, and/or noninflammatory pericardial or pleural effusion that has material basis in autosomal recessive inheritance of homozygous mutation in the proteoglycan 4 gene (PRG4) on chromosome 1q31.
Identifier: DOID:0090127
Synonyms: arthropathy camptodactyly syndrome; CACP; CACP syndrome; camptodactyly arthropathy pericarditis syndrome; CAP syndrome; congenital familial hypertrophic synovitis
Parent terms: is a autosomal recessive disease; is a neurogenic arthropathy; is a syndrome; is a synovitis; is a Congenital Hand Deformities; is a Coxa Vara
Evidence codes: IEA electronic annotation

Associated genes (1):
- prg4 (proteoglycan 4): implicated via orthology, IEA based on PRG4 (Hsa)
